# mmu-miR-872-3p

Organism: Mus musculus
Source: RegNetwork

Targets (21):
Ado, Akap11, Azin2, Baz2a, Ccar1, Cpeb1, Dag1, Dlc1, Gpr85, Herc3, Hnrnpa3, Id1, Mast4, Nalcn, Ncor1, Nkx2-1, Qsox2, Rc3h1, Sdad1, Sltm, Zfp655
